Transcription factor: PRDM9 (PR/SET domain 9)
Species: Homo sapiens
Database: ChEA3 tissue library, colon
Content: genes co-expressed with the factor in samples of this tissue

Co-expressed genes (300):
UNC45B, MTCYBP14, NDUFB4P3, TMPRSS11F, PP2D1, SEC14L3, RP11-18B16.1, DPPA2, PNLIPRP1, FAM151B, IZUMO1, TNN, PRY2, BLACE, PSMC1P12, C18orf63, DRD3, UGT2B25P, CNDP1, TRIM64DP, OR10AA1P, RP11-18O11.1, RP11-24M17.5, CRB1, KCNH5,
HNRNPA3P16, NXNL1, FAR2P1, PTCHD3, ZNF826P, DUXAP5, CTCFL, ARPP21, ATP8A2P3, ZYG11A, TRIM64EP, CACNA1S, TRPM8, ACTR3BP2, NOS2P3, CNBD1, ZFP42, SLC26A5, AL365202.1, CNTNAP3P1, BPIFC, EIF2S2P5, KRTAP9-6, RGS22, PCDH15,
ANKRD20A8P, DUSP13B, RP11-628J14.1, TMEM213, CDK4P1, GABRR3, ZNF716, CTD-3006G17.2, SLC24A2, ANGPT4, LINC00933, RP11-294O2.1, CALN1, ADAMTS16, LINC02898, CADM2, REDIC1, SIAH3, CLLU1, RP11-536C10.26, C1orf167, USP9YP29, USH2A, CASP14, TET1P1,
ZAN, ANKRD30A, IQCF3, SV2C, SPATA4, PNPT1P2, OFD1P2Y, SNTG1, RP11-484L7.2, PINLYP, RP11-68D16.1, CD300LD, OR4N2, SLC7A13, ETFBKMT, GABRG3, RP11-407P18.1, ANKUB1, KCNA7, CIMIP5, ZNF667, CACNB4, SKP1P3, AOX3P, MCF2L2,
EPPIN, ZNF285, BNIP3P41, ANKFN1, RBM22P2, CFAP107, RP11-241F15.3, GLB1L3, RP11-333E13.4, GRM7, TMEM78, MGAT4EP, CTB-31N19.4, Z95704.3, DRC7, CEACAMP10, SMARCE1P5, CSMD2, USP29, RP11-179A10.2, RP1-179N16.3, DMBT1L1, ST8SIA5, STAR, PSPN,
CTD-2062F14.2, SLC36A3, TMEM225, CFAP299, BTBD7P1, AC008072.1, ACTG1P9, LDHAL6CP, LMOD3, GALNTL5, CTD-2206N4.4, NOPCHAP1, SLC22A11, RP11-24B13.2, FBXO15, RP11-409K15.1, ADCY8, TCAF2, RP11-444E17.6, AC005281.1, SPTA1, AP002962.1, CRPPA, RBMXP2, SPATA31A7,
LRRD1, PRR27, RP11-240E2.2, PPP3R2, PCDHA4, SLC1A6, C12orf60, SIGLECL1, ATP5F1AP10, PSMC1P7, CUBNP1, AP006285.1, AP006285.2, RP11-726G23.12, RPL6P9, TEX26, TECRL, KIN, RAD9B, RP11-451G4.2, SRD5A1, RP11-651J20.1, TTC34, DAZ1, AP3B2,
TRIM49B, EML6, FAM9B, FABP5P6, CFAP251, TMPRSS12, CTC-441N14.4, RP11-574M7.1, CCDC83, Z84721.4, GYG2P1, AK7, TBC1D7, ZNF233, RP11-1E11.2, TPTE, MTCO1P49, RP11-375A20.1, TARDBPP2, RP11-114M5.3, PSMC1P11, FAM106A, MGAT4C, OR4A49P, SLC35G3,
CARM1LP, RP11-507M3.1, SLC22A25, MORN3, PATE4, NIM1K, AGBL1, GCSAML, RP11-629B11.4, APELA, ECT2L, NR6A1, NANOG, GPR137C, CPN2, CTB-23I7.1, DUXAP7, OLA1P3, RP11-484L7.1, CCNQP1, POTEM, GOLGA8G, SPTLC3, PGBD4, LUZP2,
EFCAB6, CTB-167G5.6, CALM1P2, TOGARAM2, RP11-269M20.2, ZNF780A, ASB15, RP11-402G3.4, CTD-2315A10.2, ZNF713, DELEC1, PEBP1P3, NTRK3, RP11-1016B18.1, ERVW-1, SLC9C2, ZNF493, DUXAP3, BNIP3P37, AKR1B15, PKHD1, NOX5, RP11-597G23.1, RP1-272E8.1, RP11-134L4.2,
SLC19A4P, AC068287.1, LCLAT1, CCDC169, PDZD7, RP11-454F8.2, UBE2D3P4, TMC1, HTRA4, CCL16, ADCY2, PMCHL1, LGI1, ZC3H11D, VN1R93P, ZNF585A, TCP10L2, NXNL2, GOLGA8IP, BRINP1, PPIAL4G, CRX, LCMT2, PYHIN5P, MTCYBP20,
ADGRD2, SYCP1, RP11-217O12.1, NF1P1, ACTG1P17, AMER2, MAGI2, VN1R76P, CHRNB4, CYB5R5, DAND5, CLN5, RP11-221H10.2, AC004159.1, KCNV1, MOBP, CACNA1A, RP11-111M22.2, TRAPPC3L, AP003068.18, GOLGA6C, KRT18P59, C2orf92, RP11-453N18.1, L2HGDH
